Organism: Homo sapiens
Source: Harmonizome dataset TargetScan Predicted Conserved microRNA Targets
Set type: microRNA
Association: target gene-microRNA associations predicted using conserved miRNA seed sequences
Measurement: association by computational motif search

Genes (555):
RELN, FEM1C, AHCYL2, ERI1, CLEC1A, UBP1, LYPLA1, ING1, TMTC4, ARHGAP42, RDH8, SOCS5, PDIK1L, RMND5A, ATP11C, MTF2, SIRT1, MIMS2, BAZ1B, CLN5, SIGLECL1, KLF11, LSM14A, NSFL1C, CLIP1,
FERMT2, DCP1A, LZTS3, TMEM119, ZC3H6, KMT5B, ZNF444, TRPS1, CLNS1A, KANK1, PPARD, RHOC, TET2, TCF3, BLTP3A, PABIR3, JAZF1, SNCAIP, DNAJB6, CCND3, SNX33, ZFAT, PIP4K2C, CREB3L2, MIF4GD,
PRRT4, JMJD8, GNG2, KBTBD4, L3MBTL3, EIF4EBP1, AMMECR1, RCAN2, PDE7B, BCL11A, PPIP5K1, TIPARP, NRM, SLC16A2, EID1, MFAP3, SEH1L, THAP11, RARA, ROCK2, ZNF275, CCDC85C, PRSS46P, CHST10, PPP1R3F,
WDR45B, MAP3K11, USP10, DHDDS, TNFSF4, HK1, ARL6IP5, PRPF40A, MIEF2, USP47, SH3GL2, THRB, SENP1, CLVS1, KIF26A, BNIP3L, GPR158, ZNF385A, GPATCH2L, SIN3A, PLLP, SPEG, CTDSPL2, PTK2, MACF1,
ST6GALNAC4, RABL2B, SLC35F1, HS6ST3, H3-3B, HTRA2, GATAD2A, DESI2, MCU, APH1A, ARHGEF3, PDK1, PTPN2, NSD3, RTL6, PABPC1L2B, ADGRA2, VSTM4, ST3GAL6, RPS6KA1, NINJ1, DAPK2, MGAT5B, SH2B3, PABPC1L2A,
SH2D1B, ZNF292, LHFPL3, PARP8, ELOF1, ADCYAP1R1, KCNK15, LIMCH1, SYT13, RELCH, CORIN, CNOT8, ATCAY, ANKRD54, SMG1, SPTB, PDE3A, DCHS1, FAM169A, UNC5D, SMAP2, SNCB, TULP4, ZFP36L2, ADRA2A,
TTLL12, JOSD1, LHX1, AKAP11, ANK1, ZMYND11, EZH2, NLGN2, SEPTIN11, CNOT6L, VSTM2L, NFIX, UPF2, NKAPD1, GTPBP1, TMEM178B, SLC39A9, SLC6A8, NBEA, TXLNG, TPM4, C6orf47, ZNF704, PAQR3, JMJD1C,
FOXP4, MYEF2, NSMF, AFF3, MGRN1, VPS37A, RCOR3, ZCCHC14, KDM6B, EPHA8, THRAP3, ARNT2, SOX12, STAT5B, SOX9, RHBDL3, PLXNB2, CLMP, SIM2, SETD6, PPARGC1A, OTUD3, CTSH, FBXO46, NEBL,
GGCX, ZNF609, SLC17A7, MOCS1, SLF2, PLEKHO2, EFNB3, LENG8, PAPPA, PSEN1, SYS1, ITM2C, LMAN1, MTUS2, PDLIM5, EN2, NETO1, JARID2, UNC5A, VEZF1, RBBP4, KCNMA1, MAML1, BPNT2, PSD2,
MBTPS2, WWC1, SLC20A1, DAAM2, SOBP, VIM, LIMK1, DENND1A, CALN1, SCRN1, PDP1, RAB11A, ELMOD3, ARHGAP32, DEK, OXNAD1, RIMS2, OAS3, TMEM198, MAPK4, WFIKKN2, EIF4EBP2, APPBP2, ZFPM2, PDAP1,
CCNYL1, KAT6B, CHMP7, BAZ2B, RELA, DISC1, SIM1, DMXL2, SOX4, POPDC1, GJC1, RNF24, SFSWAP, ZNF518A, GPHN, ACVR2B, NOS1AP, SCN1B, RASSF8, UBE2Q1, NOVA1, WDR55, AHDC1, SOX13, CREB1,
GPR3, NFIB, FANCA, CD2AP, RB1CC1, CAMTA2, TMEM181, SEMA4C, MICAL3, EPB41, FRMD4A, NKAIN1, ZBTB44, MTCL2, SELENOI, PSMF1, STAG1, PER1, KIAA0930, IPO8, ADAMTSL3, RNF126, PHOX2B, RALGPS1, CALML4,
ARFGEF2, PCNX1, DTX4, CDK6, PPFIA4, ATG7, PELI3, ZNF746, YIPF5, TCF12, EDC3, KMT2C, RPRD1B, AFF1, TAOK1, EGR4, ANKFY1, VDAC2, YPEL4, AGO1, E2F2, DENND6A, ADGRL1, ELF2, TBL1X,
ACVR2A, RSPO4, UBE2R2, MNT, SNAP25, HIF1A, PPP6R3, DTX1, ZRANB1, ZER1, SLC38A1, TCEAL5, EPB41L4B, IPMK, IER5L, HMGXB4, ZNF148, TRPC7, NEUROD1, SDC3, TEX264, BAG1, PTP4A1, RAB3GAP1, DCUN1D4,
MAP2K7, SORT1, CDR2L, KCNH1, SZRD1, HMGA1, PTP4A2, SEZ6L2, SEPTIN6, PCMTD1, VANGL1, IQSEC1, CD109, RNF38, TMEM132C, SOCS6, MEST, MIER2, CTNNBIP1, CELSR3, FBXO10, MINK1, SLCO3A1, CASP3, TCEAL6,
H2AX, GRIP2, MIDEAS, CD99L2, NCOA1, EBF2, SRSF6, TCEAL3, ZEB2, FAM110A, TRPC5, RGS6, KCNH4, HIF1AN, DLST, ARHGAP35, PCGF3, XRN1, MAPK6, DACH1, AGO4, OSBP2, GRID1, KDM5C, CBFA2T2,
ST3GAL3, PTGFRN, MYO1C, AEBP2, ARX, MINDY2, FBXO41, MIER3, GNAI2, ILDR2, PLAGL2, ARL5B, PCSK2, ZC3H7B, ZNFX1, TCF4, NPTX1, SLC6A17, NMT1, SLC22A23, MARCHF1, TMEM245, PTPN11, BLCAP, RAVER1,
NNAT, ZBTB47, INHBB, MARCKS, SLC4A8, NR1D2, RIMS4, FOSL2, BTG1, PCLO, CELF5, HNRNPUL1, NCBP3, GLTP, STXBP5, SRRM4, POLR1G, TJP1, SGTA, ADCY1, TP53INP2, ARRB1, SPRED1, ANKRD13B, RAB22A,
EFHD2, AP1G2, SNX30, GID4, COTL1, SLC6A1, FGD4, SFMBT2, CCNL2, GLCCI1, TMOD2, IGF2BP1, SCAI, C2CD2L, CANX, LCN2, KCNK3, PRP4K, SV2A, IGLON5, RIMKLA, GK5, MARK2, CUL5, LRATD1,
ANKS6, E2F3, ST3GAL2, SOX5, EBF1, KLF12, GAS7, SH3TC2, NTM, ARL4C, KDM5A, IP6K1, GIT1, MBTD1, TEAD1, CREBZF, ERBB4, INO80, PLXNA4, FAM219B, MXD4, SMAD4, AREL1, TLCD4, PLEKHM1,
RIMS3, FBXL20, SLC23A2, NFIA, RNF222, SMURF1, MSI1, PHF21A, PPM1A, SEMA6A, DGKE, VAPB, GM2A, SCN3B, MXD1, ADAMTS5, LCOR, RNF144A, TENT4B, ZBTB8A, DNAAF9, MLLT6, PRTG, SLC25A36, MRAS,
AMOTL2, LIMS1, KAT6A, CDK12, CTIF, SAMD12, SRGAP3, CDK19, DUSP16, TNRC6B, ELAVL1, PITPNM3, NR3C1, CBX5, PTPRE, GALNT10, SHANK2, FRS2, DLG3, PPARGC1B, KLHL18, PARVA, ZMIZ1, GATAD2B, TRABD2B,
DLG2, KSR2, MEX3A, KIF21B, AMER1

Gene list: hsa-miR-138
Link: http://www.targetscan.org/cgi-bin/targetscan/vert_70/targetscan.cgi?mirg=hsa-miR-138
